GO term: primary methylamine oxidase activity
Species: Candida parapsilosis CDC317
Database: Gene Ontology annotations
Description: Catalysis of the reaction: a primary methyl amine + H2O + O2 = an aldehyde + H2O2 + NH4+.
Identifier: GO:0008131
Synonyms: primary-amine:oxygen oxidoreductase (deaminating) activity
Parent terms: is a monoamine oxidase activity
Child terms with annotated genes: D-amino-acid oxidase activity (3)
Aspect: molecular function
Evidence codes: IEA electronic annotation

Genes annotated directly (2):
- AMO1 (Amo1p): enables, IEA
- AMO2 (Amo2p): enables, IEA

Further genes annotated to more specific terms (3):
DAO2, DAO1, IFG3
